Set: ZNF7 human tf ARCHS4 coexpression
Species: Homo sapiens
Database: Enrichr library ARCHS4 TFs Coexp
Set type: genes whose expression correlates most with the named gene across public RNA-seq samples
Resource: http://amp.pharm.mssm.edu/archs4

Genes (299):
AASS, ABCB9, ABHD18, AC002429.5, AC005281.1, AC005779.2, AC010240.2, AC016894.1, AC025335.1, AC069257.6, AC073065.3, AC111200.2, AC156455.2, ACBD7, ACOT11, ACTG1P9, ADAMTS4, ADAMTSL3, ADGRD2, AFMID, ALG11, ALG14, AMD1P4, ANKRD30B, AP006285.1,
AP006285.2, AP4S1, AP5S1, ARHGEF26, ARL17B, ARSG, ASB3, ASPA, ATP1A4, ATP6V0A2, BCAS4, BNIP3P28, BRCC3P1, BTF3P6, C15orf40, C1orf167, C2CD3, C2orf81, C2orf92, C4orf36, C5AR2, CA5A, CARM1LP, CATSPERB, CATSPERG,
CC2D2A, CCDC122, CCDC38, CCNB3P1, CDKL5, CEACAM22P, CFAP97, CFAP97D1, CHST12, CICP27, CLN3, CMB9-22P13.1, CNKSR3, CRX, CTB-51E13.1, CTC-281F24.3, CTD-2266L18.1, CTD-2521M24.4, CYB5R5, CYSLTR1, DCST2, DISP2, DLEU1, DMAC2L, DOCK8-AS1,
EFCAB11, EFCAB12, EXOSC6, F2RL3, FAM177A1, FAM221A, FAM228B, FBXO42, FBXO48, FGF8, FOXL2NB, FSIP2, FTO, GABPB2, GAPDHP55, GCC1, GEMIN6, GRM6, GSTO2, GTF2IP7, GTF2IRD2, GYG2P1, HCAR1, HELB, HERC2P5,
HERC2P8, HINFP, HNRNPA1P54, HOGA1, HYKK, HYPK, IGSF11, ITPRIPL1, IZUMO2, KCNA7, KCNG4, KCTD19, KIF6, KIR3DX1, LA16C-431H6.6, LHFPL5, LINC02210, LINC03042, LRMDA, LRRC4C, LRRC74B, LY6G5B, LYPD5, LYRM4, MACROD2,
MAS1, MCF2L2, MDM4, MDS2, METTL21A, METTL2B, MGAT4C, MOGAT3, MPLKIP, MPV17L, MRI1, MRPS17P1, MTND1P10, MTND4P30, MYCBPAP, NDUFAF4P4, NMNAT1, NOL9, NOS1, NPFFR1, NSRP1, NUGGC, OLA1P3, OLAH, OPA3,
OR7D2, ORC4, OTOA, P2RX5-TAX1BP3, PAAF1, PATE4, PCBD2, PCDHA9, PCDHB1, PCDHGA8, PCDHGB8P, PCF11, PDCD6IPP2, PDE4C, PDZD7, PEX26, PGBD4, PKD1L2, POLN, POLR2J3, PPP5D1P, PRR19, PRSS27, PTBP2, PTCHD1,
PTGR2, RAD52, RILPL1, RNFT2, RP1-283E3.4, RP1-37M3.8, RP11-10O17.1, RP11-111M22.2, RP11-15G8.1, RP11-229P13.2, RP11-24B13.2, RP11-252A24.2, RP11-286N22.8, RP11-307A17.2, RP11-331G2.6, RP11-33B1.1, RP11-354K4.1, RP11-386I23.1, RP11-484L7.2, RP11-515E23.1, RP11-570L14.1, RP11-586D19.1, RP11-606P2.1, RP11-617J18.1, RP11-927P21.8,
RP5-1000K24.2, RPL5P6, RPP14, RPS4XP14, RPS6KA5, RSKR, SBF2, SCAND2P, SCYL2, SEZ6, SFXN2, SH2D3A, SHISA9, SLC14A2, SLC25A16, SLC25A45, SLC35E3, SLC60A2, SLC9A4, SLFN12L, SOX11, SPIRE2, SPRYD4, SRGAP1, STPG1,
SUGT1, TCAF2, TCF23, TGIF2P1, TLCD2, TMEM105, TMEM116, TMEM192, TMEM212, TMEM213, TMEM266, TMEM68, TMPRSS11BNL, TMPRSS11GP, TOR1AIP2, TPTE2P2, TRIM72, TRIM73, TSLIG3C, TSPAN10, TSPAN31, UNGP1, USHBP1, USP8, WDPCP,
WTIP, XKR9, XPNPEP3, YIPF4, ZBTB25, ZBTB8A, ZBTB8B, ZDHHC13, ZDHHC15, ZKSCAN3, ZNF19, ZNF26, ZNF273, ZNF283, ZNF320, ZNF333, ZNF347, ZNF382, ZNF383, ZNF431, ZNF445, ZNF506, ZNF519, ZNF527, ZNF554,
ZNF556, ZNF562, ZNF568, ZNF605, ZNF611, ZNF665, ZNF674, ZNF675, ZNF70, ZNF713, ZNF716, ZNF766, ZNF774, ZNF785, ZNF793, ZNF8, ZNF814, ZNF829, ZNF850, ZNF891, ZNF969P, ZNF99, ZSWIM1, ZYG11A
